GO term: GPI mannosyltransferase activity
Species: Candida albicans SC5314
Database: Gene Ontology annotations
Description: Catalysis of the transfer of an alpha-D-mannosyl residue from dolichol-P-mannose to GlcN-acyl-PI bearing 0-3 mannoses during formation of the GPI precursor.
Identifier: GO:0004376
Synonyms: glycolipid mannosyl transferase activity
Parent terms: is a mannosyltransferase activity
Aspect: molecular function
Evidence codes: IEA electronic annotation

Genes annotated directly (2):
- CAALFM_C104280CA (GPI-anchor transamidase): enables, IEA
- GPI14: enables, IEA
